positive regulation of DNA-templated DNA replication initiation
Rattus norvegicus, Gene Ontology annotations

Any process that activates or increases the frequency, rate or extent of initiation of DNA-dependent DNA replication.

Identifier: GO:0032298
Synonyms: positive regulation of DNA-dependent DNA replication initiation; up regulation of DNA replication initiation; up-regulation of DNA replication initiation; upregulation of DNA replication initiation
Parent terms: is a regulation of DNA-templated DNA replication initiation; is a positive regulation of DNA-templated DNA replication
Regulates: positively regulates DNA replication initiation
Aspect: biological process
Evidence codes: ISO sequence orthology

Genes annotated directly (1):
- Cdk2 (cyclin dependent kinase 2): acts upstream of or within, ISO
